Compound: Eszopiclone
Species: Homo sapiens
Database: DSigDB
Evidence: approved drug, PubChem bioassay activity

Targets (17):
- GABRE (gamma-aminobutyric acid type A receptor subunit epsilon)
- GABRA2 (gamma-aminobutyric acid type A receptor subunit alpha2)
- GABRG1 (gamma-aminobutyric acid type A receptor subunit gamma1)
- GABRB1 (gamma-aminobutyric acid type A receptor subunit beta1)
- GABRB3 (gamma-aminobutyric acid type A receptor subunit beta3)
- SLC5A7 (solute carrier family 5 member 7)
- GABRA1 (gamma-aminobutyric acid type A receptor subunit alpha1)
- GABRG3 (gamma-aminobutyric acid type A receptor subunit gamma3)
- GABRA6 (gamma-aminobutyric acid type A receptor subunit alpha6)
- GABRP (gamma-aminobutyric acid type A receptor subunit pi)
- GABRG2 (gamma-aminobutyric acid type A receptor subunit gamma2)
- GABRA3 (gamma-aminobutyric acid type A receptor subunit alpha3)
- GABRA5 (gamma-aminobutyric acid type A receptor subunit alpha5)
- GABRD (gamma-aminobutyric acid type A receptor subunit delta)
- GABRQ (gamma-aminobutyric acid type A receptor subunit theta)
- GABRA4 (gamma-aminobutyric acid type A receptor subunit alpha4)
- GABRB2 (gamma-aminobutyric acid type A receptor subunit beta2)
